Gene set: podosome
Species: Homo sapiens
Database: Harmonizome dataset GeneRIF Biological Term Annotations
Description: An actin-rich adhesion structure characterized by formation upon cell substrate contact and localization at the substrate-attached part of the cell, contain an F-actin-rich core surrounded by a ring structure containing proteins such as vinculin and talin, and have a diameter of 0.5 mm. (Gene Ontology, GO_0002102)
Set type: biological term
Association: gene-biological term associations from literature-supported statements describing functions of genes
Measurement: association by literature curation

Genes (20):
PALLD PTK2 MAPK9 EZR GIT1 BIN2 KIF1C FLNA TJP1 LCP1 HSP90AA1 ARHGEF5 SCN8A MMP9 MAPK8 AKAP12 MSN SH3PXD2A FMNL1 WAS
